Disease: primary ovarian insufficiency 2A
Species: Rattus norvegicus
Database: Rat Genome Database disease ontology annotations
Description: A primary ovarian insufficiency that has material basis in mutation in the DIAPH2 gene on chromosome Xq22.
Identifier: DOID:0080858
Synonyms: DIAPH2-RELATED CONDITION; POF2A; premature ovarian failure 2A
Parent terms: is a X-linked dominant disease; is a primary ovarian insufficiency
Evidence codes: ISO sequence orthology

Genes annotated directly (1):
- Diaph2 (diaphanous-related formin 2): ISO from CTD; ISO from OMIM; ISO from ClinVar PMID:25741868
